CDKN1A (Homo sapiens): relations recorded in MSigDB transcription factor motif sets

CDKN1A has its expression controlled by AR [PMID 27132804]; ATF3; BACH1; BACH2; E4F1; ESR1; ESRRA; ETS2; FOXA1; FOXC1; FOXD1; FOXF2; FOXO1 [PMID 15084259]; HNF1A; JUN [PMID 7664346, 8242752, 8343963, 8988173, 11231058, 12086670 and 18 more]; MAZ; MEF2A; NFE2; NR3C1 [PMID 11080152]; PAX3; PAX4; PGR [PMID 22266097]; SMAD3 [PMID 7664346, 8242752, 8343963, 8988173, 9618481, 10878024 and 22 more]; SOX9; SP1 [PMID 9191053, 9618481, 10030670, 10878024, 11126357, 15345676].
CDKN1A has its expression controlled by TFDP1 [PMID 9191053, 10030670]; TP53 [PMID 7664346, 7796420, 8242752, 8343963, 8943236, 8988173 and 78 more]; ZNF423.